# myopathy, lactic acidosis, and sideroblastic anemia 3

Organism: Homo sapiens
Source: Rat Genome Database disease ontology annotations
Evidence codes: IAGP association of genotype and phenotype

A myopathy, lactic acidosis, and sideroblastic anemia characterized by early infantile onset of transfusion-dependent sideroblastic anemia with failure to thrive, hearing loss, epilepsy, stroke-like episodes, and severe developmental delay that has material basis in heteroplasmic mutation in MTATP6 encoded by nucleotides 8527-9207 of the mitochondrial genome.

Genes annotated directly (1):
- MT-ATP6 (mitochondrially encoded ATP synthase 6): IAGP from ClinVar PMID:25037980

Identifier: DOID:0111184
Synonyms: mitochondrial myopathy, lactic acidosis, and sideroblastic anemia 3; MLASA3
Parent terms: is a myopathy, lactic acidosis, and sideroblastic anemia
